# mRNA 5'-cap (guanine-N7-)-methyltransferase activity

Organism: Homo sapiens
Source: Gene Ontology annotations
Aspect: molecular function
Evidence codes: IBA biological aspect of ancestor; IDA direct assay; IEA electronic annotation; IMP mutant phenotype; TAS traceable author statement

Catalysis of the reaction: S-adenosyl-L-methionine + G(5')pppR-RNA = S-adenosyl-L-homocysteine + m7G(5')pppR-RNA. m7G(5')pppR-RNA is mRNA containing an N7-methylguanine cap; R may be guanosine or adenosine.

Genes annotated directly (1):
- RNMT (RNA guanine-7 methyltransferase): enables, IDA PMID:22099306; IDA PMID:27422871; TAS PMID:9705270; IMP PMID:9790902; 3 more

Complexes and other annotated entities (1):
- mRNA cap guanine-N7 methyltransferase complex: enables, IDA PMID:27422871

Identifier: GO:0004482
Parent terms: is a N-methyltransferase activity; is a mRNA methyltransferase activity
